Organism: Homo sapiens
Source: DSigDB
Evidence: text mining of abstracts

Genes named with it (17):
- ARC (activity regulated cytoskeleton associated protein): PMID 22313922, 21180001, 21846556, 22335305, 24027772, 23082312
- BBS9 (Bardet-Biedl syndrome 9): PMID 23444774, 24417140, 20815204, 22372138, 20580327, 20184013
- CSN2 (casein beta): PMID 23504444, 22438086, 23534519, 22114422, 22200923, 23810733
- CXCR1 (C-X-C motif chemokine receptor 1): PMID 24215561, 22965688, 22699788, 23659490, 24746095, 21862183
- CYLD (CYLD lysine 63 deubiquitinase): PMID 24992272, 23855172, 21300729, 22282758, 21554921, 20359738
- DNER (delta/notch like EGF repeat containing): PMID 20362430, 21669440, 24066559, 24779145, 20542631, 21211905
- DSC2 (desmocollin 2): PMID 20978624, 21417118, 22432821, 22497141, 24832897
- FLT3LG (fms related receptor tyrosine kinase 3 ligand): PMID 22313271, 22313276, 22624765, 24073533, 23143604, 23875083
- GJA1 (gap junction protein alpha 1): PMID 21710737, 21710736, 22792799, 21710735, 23781449, 22393739
- ISYNA1 (inositol-3-phosphate synthase 1): PMID 19903729, 20730468, 20157666, 20157658, 22379307, 22707232
- LNPEP (leucyl and cystinyl aminopeptidase): PMID 22714665, 24307878, 22103404, 24363937, 23973834, 23994113
- MMEL1 (membrane metalloendopeptidase like 1): PMID 20157670, 21208087, 24228014, 22917996, 24272130, 24971857
- MMP2 (matrix metallopeptidase 2): PMID 22354448, 21554921, 21244516, 21339893, 20299089
- PLXNA3 (plexin A3): PMID 23875083, 22333311, 21494381, 20602950, 23352257
- PNMA2 (PNMA family member 2): PMID 20978647, 21417119, 22282756, 20718209, 21417118, 21189764
- RUNX2 (RUNX family transcription factor 2): PMID 22186649, 21641437, 19819355, 22448974, 22448974
- SALL1 (spalt like transcription factor 1): PMID 21946493, 24190447, 21047677, 24847489, 20157674, 23739856

Compound: Phosphoric acid
